protein binding (part 54 of 61)
Homo sapiens, Gene Ontology annotations

Binding to a protein.

Identifier: GO:0005515
Synonyms: protein amino acid binding
Parent terms: is a binding
Child terms with annotated genes: SNARE binding (98); opsonin binding (21); complement binding (25); farnesylated protein binding (1); G-protein alpha-subunit binding (31); fibronectin binding (29); p53 binding (71); opsin binding (5); dystroglycan binding (12); signaling receptor binding (1356); calmodulin binding (123); lamin binding (17); profilin binding (12); beta-catenin binding (105); cytoskeletal protein binding (962); transcription factor binding (592); Wnt-protein binding (31); growth factor binding (128); enzyme binding (2112); protein domain specific binding (603); cytokine binding (142); clathrin binding (47); cyclin binding (32); hemoglobin binding (9); GTP-dependent protein binding (24); beta-2-microglobulin binding (11); kininogen binding (2); heat shock protein binding (133); translation initiation factor binding (33); G-protein beta-subunit binding (24); G-protein gamma-subunit binding (2); haptoglobin binding (2); ubiquitin-like protein binding (112); copper-dependent protein binding (2); GTPase activating protein binding (12); apolipoprotein binding (18); very-low-density lipoprotein particle binding (5); inhibin binding (4); nodal binding (6); co-receptor binding (13); histone binding (172); identical protein binding (2226); X11-like protein binding (1); ATP-dependent protein binding (7); SMC family protein binding (1); laminin binding (25); proteoglycan binding (40); angiostatin binding (4); phosphatidylinositol 3-kinase binding (27); insulin binding (5); insulin receptor substrate binding (13); transmembrane transporter binding (148); S100 protein binding (14); alpha-catenin binding (11); gamma-catenin binding (12); dynein light chain binding (9); dynein heavy chain binding (14); dynein intermediate chain binding (37); TRAIL binding (5); SMAD binding (79)
Aspect: molecular function
Further genes annotated only to more specific terms: 1014
Evidence codes: IDA direct assay; IMP mutant phenotype; IPI physical interaction; ISS sequence or structural similarity; TAS traceable author statement

Genes annotated directly, continued:
- SP6: enables, IPI with MALSU1 PMID:32296183; IPI with SOD1 PMID:32814053; IPI with PRKACA PMID:32814053; IPI with CALR PMID:32814053; 5 more
- FAM27E3: enables, IPI with KRTAP12-2 PMID:25416956; IPI with KRTAP10-7 PMID:25416956; IPI with KRTAP10-8 PMID:25416956; IPI with KRT40 PMID:25416956; 1 more
- DRD5: enables, IPI with NOTCH2NLC PMID:32296183; IPI with RAMP1 (occurs in plasma membrane) PMID:39083597; IPI with RAMP2 (occurs in plasma membrane) PMID:39083597; IPI with RAMP3 (occurs in plasma membrane) PMID:39083597
- MED4: enables, IPI with MED9 (occurs in nucleus; occurs in mediator complex) PMID:14638676; IPI with MED26 (occurs in nucleus; occurs in mediator complex) PMID:15175163; IPI with MED9 (occurs in nucleus; occurs in mediator complex) PMID:15175163; IPI with TNFAIP8 PMID:16189514; 74 more
- HTRA2: enables, IPI with UniProtKB:P02666 PMID:10971580; IPI with XIAP PMID:11583623; IPI with BIRC2 PMID:11583623; IPI with XIAP PMID:11602612; 99 more
- KDM2B: enables, IPI with SKP1 PMID:16943429; IPI with BCOR PMID:16943429; IPI with SKP1 PMID:24981860; IPI with BCOR PMID:24981860; 5 more
- GRIP1: enables, IPI with PRLHR PMID:11641419; IPI with PRKD2 PMID:15231748; IPI with NR3C1 PMID:15769988; IPI with CALCOCO1 PMID:16344550; 453 more
- MMRN1: enables, IPI with UniProtKB:Q2FZB8 PMID:26627825
- ADRA1D: enables, IPI with SNTA1 (occurs in plasma membrane) PMID:16533813; IPI with SNTB2 PMID:16533813; IPI with UniProtKB:Q61234 PMID:16533813; IPI with UniProtKB:Q925E0 PMID:16533813; 47 more
- PAGE5: enables, IPI with POT1 PMID:21044950; IPI with UniProtKB:Q6FHY5 PMID:32296183
- PSMD1: enables, IPI with PSMD4 PMID:16990800; IPI with ADRM1 PMID:16990800; IPI with UniProtKB:Q9JKV1 PMID:18497817; IPI with UniProtKB:Q9JKV1 PMID:18497827; 5 more
- MED29: enables, IPI with MED19 (occurs in nucleus; occurs in mediator complex) PMID:14576168; IPI with MED6 (occurs in mediator complex) PMID:14576168; IPI with MED18 (occurs in mediator complex) PMID:14576168; IPI with MED20 (occurs in mediator complex) PMID:14576168; 40 more
- NDUFV1: enables, IPI with NDUFV3 (occurs in nucleus) PMID:24344204; IPI with NDUFV3 (occurs in nucleus) PMID:30021884; IPI with RAB5IF PMID:31536960; IPI with CYSRT1 PMID:32296183; 25 more
- NSFL1C: enables, IPI with TARDBP PMID:16169070; IPI with VCP PMID:16275660; IPI with VCP PMID:20414249; IPI with VCP PMID:21645854; 11 more
- CRKL: enables, IPI with CBLB PMID:10022120; IPI with ERBB2 PMID:16273093; IPI with ERBB3 PMID:16273093; IPI with UniProtKB:Q9EQG6 PMID:16284401; 32 more
- RARS2 (arginyl-tRNA synthetase 2, mitochondrial): enables, IPI with COMT PMID:32814053; IPI with TGM2 PMID:32814053
- NRDC: enables, IPI with ADAM17 PMID:18355445; IPI with TP53 PMID:22653443
- FMO4: enables, IPI with RHBDD2 PMID:32296183
- TAS2R5: enables, IPI with VAMP5 PMID:32296183; IPI with SFT2D2 PMID:32296183; IPI with UniProtKB:P13236 PMID:32296183; IPI with TMEM187 PMID:32296183; 2 more
- GYG1: enables, IPI with GYS1 PMID:16189514; IPI with GYS1 PMID:17055998; IPI with GYS1 PMID:25416956; IPI with GYS1 PMID:32296183; 1 more
- ASIC1: enables, IPI with PICK1 PMID:11802773; IPI with UniProtKB:Q8N743 PMID:32296183; IPI with MGST2 PMID:32296183; IPI with PICK1 PMID:33961781
- ANKRD13C-DT: enables, IPI with NMI PMID:16189514; IPI with NMI PMID:25416956; IPI with FLNA PMID:32296183; IPI with NMI PMID:32296183; 1 more
- C1orf105: enables, IPI with PSMA3 PMID:25416956; IPI with TRIM68 PMID:28514442; IPI with POLR1C PMID:32296183; IPI with SBK3 PMID:32296183; 3 more
- ISCA1: enables, IPI with ISCA2 PMID:25347204; IPI with ISCA2 PMID:33961781; IPI with ISCA2 PMID:40205054
- LLGL2: enables, IPI with PRKCI PMID:12725730; IPI with GPSM2 PMID:15632202; IPI with UniProtKB:P31016 PMID:24513855; IPI with SLC7A5 PMID:30996345
- FGFR3: enables, IPI with FGF1 PMID:14732692; IPI with UniProtKB:Q15486 PMID:16169070; IPI with HSP90AB1 PMID:22939624; IPI with CDC37 PMID:25036637; 308 more
- FAM234B: enables, IPI with ABCD4 PMID:28514442; IPI with ABCD4 PMID:33961781
- SUFU: enables, IPI with GLI1 PMID:10564661; IPI with GLI3 PMID:10564661; IPI with STK36 PMID:10806483; IPI with PEX26 PMID:16189514; 71 more
- INVS: enables, IPI with NPHP3 PMID:18371931; IPI with NPHP1 PMID:21565611; IPI with IQCB1 PMID:21565611; IPI with B9D2 PMID:21602787; 2 more
- THADA: enables, IPI with USHBP1 PMID:25416956; IPI with POU6F2 PMID:32296183; IPI with ATN1 PMID:32814053; IPI with KLK6 PMID:32814053; 1 more
- THSD1: enables, IPI with TLN1 PMID:27895300
- VCAN: enables, IPI with MMP9 PMID:23601700; IPI with ADAMTS5 PMID:25122765
- FAM217B: enables, IPI with SUOX PMID:32296183; IPI with POLR2L PMID:32296183; IPI with ZBTB16 PMID:32296183; IPI with TLE5 PMID:32296183; 16 more
- LAMB1: enables, IPI with UniProtKB:C5MBE7 PMID:26438063; IPI with SERPINA12 PMID:28514442; IPI with CD79A PMID:32296183; IPI with GPR152 PMID:32296183; 3 more
- TEX101: enables, IPI with PICK1 PMID:32296183; IPI with KLHL8 PMID:32296183
- CNRIP1: enables, IPI with CNR1 PMID:17895407; IPI with YIF1A PMID:32296183; IPI with PRTFDC1 PMID:32296183
- SESN3: enables, IPI with WDR24 PMID:25263562; IPI with WDR24 PMID:26449471
- HPRT1: enables, IPI with NTAQ1 PMID:16189514; IPI with PRTFDC1 PMID:16189514; IPI with NTAQ1 PMID:19060904; IPI with SDCBP PMID:25416956; 19 more
- SMAGP: enables, IPI with SGTA PMID:25416956; IPI with DEMA1 PMID:32296183; IPI with UPK2 PMID:32296183; IPI with FFAR2 PMID:32296183; 32 more
- TMUB2: enables, IPI with SGTA PMID:25416956; IPI with BCL2L13 PMID:25416956; IPI with UBQLN1 PMID:25416956; IPI with NEMP1 PMID:32296183; 34 more
- SCML4: enables, IPI with CLIC3 PMID:32296183; IPI with RIPOR3 PMID:32296183
- PHC2: enables, IPI with SP1 PMID:10976766; IPI with UniProtKB:P25916 PMID:12167701; IPI with PHC1 PMID:16189514; IPI with MCRS1 PMID:16189514; 75 more
- ZSCAN1 (zinc finger and SCAN domain containing 1): enables, IPI with PPL PMID:25416956; IPI with GOPC PMID:25416956; IPI with PPL PMID:32296183; IPI with ZSCAN22 PMID:32296183; 11 more
- DPPA4: enables, IPI with SH3GL1 PMID:16169070; IPI with LDOC1 PMID:16189514; IPI with CRK PMID:16189514; IPI with SH3GL1 PMID:21516116; 28 more
- WAC: enables, IPI with KRT15 PMID:16189514; IPI with HTT PMID:17500595; IPI with RNF40 PMID:21329877; IPI with UBE2A PMID:21329877; 11 more
- TXNDC5: enables, IPI with PRDX4 PMID:21057456; IPI with UniProtKB:O08807 PMID:24462249; IPI with UBQLN2 PMID:32296183
- KDM4A: enables, IPI with UniProtKB:P62805 PMID:16415788; IPI with UniProtKB:P68431 (occurs in nucleus) PMID:16415788; IPI with UniProtKB:P68431 (occurs in nucleus) PMID:16603238; IPI with H3-4 PMID:17567753; 3 more
- DDB1: enables, IPI with COPS3 PMID:10777491; IPI with ERCC8 PMID:12732143; IPI with DDB2 PMID:12732143; IPI with CUL4A PMID:14739464; 106 more
- UCP2: enables, IPI with KRTAP10-7 PMID:25416956; IPI with MICU1 PMID:27642082
- PTPN14: enables, IPI with YAP1 PMID:22525271; IPI with YAP1 PMID:22948661; IPI with YAP1 PMID:24255178; IPI with YAP1 PMID:24366813; 5 more
- NUP35: enables, IPI with KCTD9 PMID:25416956; IPI with KCTD9 PMID:28514442; IPI with PIN1 PMID:32296183; IPI with KCTD9 PMID:32296183; 2 more
- ST3GAL3: enables, IPI with DPP9 PMID:32814053; IPI with MAGEB6 PMID:32814053; IPI with SERPINB9 PMID:33961781
- UBE2Z: enables, IPI with PLEKHF2 PMID:16189514; IPI with UBD PMID:24528925; IPI with REL PMID:25416956; IPI with HMBOX1 PMID:25416956; 7 more
- GPR37L1: enables, IPI with PRCP PMID:20517885; IPI with UniProtKB:Q9EP80 PMID:24749734; IPI with UniProtKB:A0A087WZY1 PMID:32296183; IPI with TNFRSF10C PMID:32296183; 49 more
- NFX1 (nuclear transcription factor, X-box binding 1): enables, IPI with UniProtKB:G5E9A7 PMID:32814053; IPI with LMNA PMID:32814053; IPI with GFAP PMID:32814053; IPI with GRN PMID:32814053; 3 more
- EZR: enables, IPI with GSN PMID:10793131; IPI with ACTN1 PMID:10793131; IPI with IQGAP1 PMID:10793131; IPI with CLIC5 PMID:10793131; 50 more
- IRX4 (iroquois homeobox 4): enables, IPI with POU6F2 PMID:32296183
- RPS27L: enables, IPI with MDM2 PMID:21170087
- HEY1: enables, IPI with GATA4 PMID:15485867; IPI with HEYL PMID:21454491; IPI with FOXH1 PMID:32296183; IPI with DAZAP2 PMID:32296183; 8 more
- SLC16A1: enables, IPI with UniProtKB:P26453 PMID:10921872; IPI with ARL6IP4 PMID:32814053; IPI with DPF1 PMID:32814053; IPI with SWAP70 PMID:32814053; 24 more
- UNC119B: enables, IPI with ARL3 PMID:22085962; IPI with CYS1 PMID:22085962; IPI with NPHP3 PMID:22085962; IPI with MACIR PMID:22085962; 2 more
- ZNF540: enables, IPI with MVP PMID:16815308
- HTR1A: enables, IPI with FGFR1 (occurs in plasma membrane) PMID:22035699; IPI with ARRB2 PMID:24157794; IPI with FGFR1 (occurs in plasma membrane) PMID:25485703; IPI with GPR39 (occurs in endoplasmic reticulum; occurs in cell surface) PMID:26365466; 2 more
- NUBP1: enables, IPI with NUBP2 PMID:18573874; IPI with NUBP2 PMID:33961781; IPI with NUBP2 PMID:40205054
- CDK11B: enables, IPI with PAK1 PMID:12624090; IPI with PAK1 PMID:16413544; IPI with EIF3F PMID:19245811; IPI with MYO18A PMID:25965346
- PTGER3: enables, IPI with SPRY2 PMID:25416956; IPI with KRT38 PMID:25416956; IPI with RGS20 PMID:25416956; IPI with EFEMP2 PMID:25416956; 14 more
- ILF2: enables, IPI with ILF3 PMID:10574923; IPI with ILF3 PMID:11739746; IPI with IGF2BP1 PMID:17289661; IPI with PPID PMID:21146485; 8 more
- ITPK1: enables, IPI with CRYZL1 PMID:28514442; IPI with CRYZL1 PMID:33961781
- RNASEH2A: enables, IPI with AGPAT1 PMID:28514442; IPI with AGPAT1 PMID:33961781
- TMA16: enables, IPI with KLHL2 PMID:25416956; IPI with KRTAP10-7 PMID:25416956; IPI with KLHL2 PMID:31515488; IPI with KLHL2 PMID:32296183; 4 more
- RAB19: enables, IPI with RABIF PMID:32296183; IPI with KRTAP10-8 PMID:32296183; IPI with LSM11 PMID:32296183; IPI with VCAN PMID:32296183
- ULK1: enables, IPI with GABARAP PMID:11146101; IPI with GABARAPL2 PMID:11146101; IPI with NTRK1 PMID:17389358; IPI with ATG13 PMID:18936157; 60 more
- PPIA: enables, IPI with BSG PMID:11353871; IPI with BSG PMID:11943775; IPI with PPP3R1, PPP3CA PMID:12218175; IPI with PPP3R1, PPP3CA PMID:12357034; 59 more
- ZNF592 (zinc finger protein 592): enables, IPI with TCAF1 PMID:25416956
- TRIM55: enables, IPI with TRIM23 PMID:22493164; IPI with GABARAP PMID:25127057; IPI with SQSTM1 PMID:25127057; IPI with MAP1LC3A PMID:25127057; 4 more
- FMO1: enables, IPI with CREB3 PMID:25910212; IPI with LEPROTL1 PMID:32296183; IPI with SLC10A6 PMID:32296183; IPI with SLC71A2 PMID:32296183; 2 more
- CAMK1G: enables, IPI with KRTAP10-8 PMID:32296183; IPI with KIF1B PMID:32814053; IPI with WFS1 PMID:32814053; IPI with FLNA PMID:32814053; 2 more
- PTPN23 (protein tyrosine phosphatase non-receptor type 23): enables, IPI with PDCD6 PMID:17174262; IPI with TSG101 PMID:17174262; IPI with SH3GL2 PMID:17174262; IPI with CHMP4B PMID:17174262; 22 more
- KLF1: enables, IPI with UniProtKB:P32776 PMID:21670263; IPI with GTF2H1 PMID:21670263; IPI with CREBBP PMID:21670263; IPI with VPS37C PMID:32296183; 17 more
- ASMTL: enables, IPI with TDO2 PMID:16189514; IPI with TDO2 PMID:24722188; IPI with TDO2 PMID:25416956; IPI with KRT31 PMID:25416956; 12 more
- ABHD16A: enables, IPI with RNF5 PMID:14667819; IPI with TMEM147 PMID:14667819; IPI with DTX2 PMID:25416956; IPI with RETREG3 PMID:25416956; 55 more
- NR5A1: enables, IPI with EDF1 PMID:10567391; IPI with NR0B1 PMID:16709599; IPI with NCK1 PMID:17474147; IPI with KAT2A PMID:17664281; 13 more
- POLD3: enables, IPI with PCNA (occurs in nucleus; occurs in nuclear replication fork) PMID:15576034; IPI with PCNA (occurs in nucleus; occurs in nuclear replication fork) PMID:16000169; IPI with POLD2 PMID:16000169; IPI with PCNA (occurs in nucleus; occurs in nuclear replication fork) PMID:16510448; 8 more
- CAMTA2: enables, IPI with UniProtKB:P42582 PMID:16678093; IPI with UniProtKB:B4DJ51 PMID:25416956; IPI with MAGEA6 PMID:32296183; IPI with ZNF483 PMID:32296183; 6 more
- PYGO1: enables, IPI with BCL9 PMID:18498752; IPI with BCL9 PMID:24981860; IPI with CALR PMID:32814053; IPI with DLST PMID:32814053; 3 more
- CLCN3: enables, IPI with NHERF1 PMID:12471024; IPI with CFTR (occurs in cytoplasm) PMID:12471024; IPI with CLCN3 PMID:12471024; IPI with PDZK1 PMID:12471024; 2 more
- XPNPEP1: enables, IPI with HBG2 PMID:32296183; IPI with RHOH PMID:32296183; IPI with DDIT4L PMID:32296183; IPI with GORASP2 PMID:32296183
- CRY2: enables, IPI with PPP5C PMID:16790549; IPI with FBXL3 PMID:17463251; IPI with PDE9A PMID:25416956; IPI with CTBP1 PMID:25416956; 33 more
- ATG13: enables, IPI with ULK1 PMID:19211835; IPI with RB1CC1 PMID:19211835; IPI with ULK1 PMID:19597335; IPI with RB1CC1 PMID:19597335; 43 more
- MOSPD2: enables, IPI with STARD3NL (occurs in endosome) PMID:29858488; IPI with STARD3NL, STARD3, RMDN3, OSBPL1A PMID:29858488; IPI with STARD3 (occurs in endosome) PMID:29858488; IPI with RMDN3 (occurs in mitochondrion) PMID:29858488; 6 more
- PIWIL1: enables, IPI with DICER1 PMID:14749716; IPI with SND1 PMID:20937909; IPI with HTT PMID:32814053; IPI with DNM2 PMID:32814053; 2 more
- CNOT9: enables, IPI with CNOT6L (occurs in cytoplasm) PMID:17452450; IPI with ZNF335 PMID:18180299; IPI with TOB1 (occurs in nucleus) PMID:18377426; IPI with GIGYF1 PMID:20878056; 14 more
- SUN1: enables, IPI with SYNE3 PMID:18396275; IPI with SYNE1 PMID:18396275; IPI with SYNE2 PMID:18396275; IPI with SYNE1 PMID:22632968; 8 more
- TP73: enables, IPI with MDM4 PMID:10469568; IPI with TP73 PMID:10469568; IPI with UniProtKB:P03126 PMID:11275986; IPI with YAP1 PMID:11278685; 30 more
- APOBEC4: enables, IPI with CASP6 PMID:32814053; IPI with RAN PMID:32814053
- SMCR8: enables, IPI with HSPA8 PMID:27103069; IPI with C9orf72 PMID:27103069; IPI with C9orf72 PMID:27107012; IPI with C9orf72 PMID:27559131; 8 more
- MINK1: enables, IPI with NCK1 PMID:15469942; IPI with RAP2A PMID:18930710; IPI with HSF1 PMID:25816751; IPI with MAP4K4 PMID:25852190; 6 more
- RAB11B: enables, IPI with ATP6V1E1 PMID:20717956; IPI with UniProtKB:P33175 PMID:21976701; IPI with UniProtKB:Q3TXX3 PMID:21976701; IPI with TBC1D14 PMID:22613832; 22 more
- CSH1: enables, IPI with PSMD9 PMID:25009770; IPI with SGTB PMID:32296183
- NTRK1: enables, IPI with NGF PMID:10490030; IPI with PTPN1 PMID:12237455; IPI with NGF PMID:14985763; IPI with PLCG1 PMID:15488758; 20 more
- LORICRIN: enables, IPI with TGM1 PMID:7592852
- MARCHF10: enables, IPI with NTAQ1 PMID:25416956; IPI with UNC45A PMID:25416956; IPI with ANLN PMID:25416956; IPI with UNC45A PMID:31515488; 4 more
- COLEC11 (collectin subfamily member 11): enables, IPI with MASP1 PMID:20956340; IPI with MASP2 PMID:24174618; IPI with MASP1 PMID:24174618; IPI with COLEC10 PMID:24174618; 2 more
- IMMP2L: enables, IPI with LITAF PMID:32814053
- RGP1: enables, IPI with UniProtKB:P14079 PMID:22458338; IPI with RAB6A PMID:23091056; IPI with RIC1 PMID:23091056; IPI with RFPL3 PMID:32296183; 1 more
- LACRT: enables, IPI with FN1 PMID:11419941; IPI with VTN, NID1 PMID:11419941; IPI with SDC1 PMID:16982797; IPI with RAD23A PMID:33961781; 1 more
- RIMS3: enables, IPI with YWHAG PMID:28514442; IPI with UniProtKB:Q6FHY5 PMID:32296183; IPI with PICK1 PMID:32296183; IPI with VIM PMID:32814053; 8 more
- LYPLA2 (lysophospholipase 2): enables, IPI with INCA1 PMID:32296183
- RNF122: enables, IPI with CAMLG PMID:20553626; IPI with GPR37L1 PMID:32296183; IPI with CDS2 PMID:32296183; IPI with AQP1 PMID:32296183; 2 more
- ATP2B4: enables, IPI with UniProtKB:P31016 PMID:11274188; IPI with UniProtKB:Q62696 PMID:11274188; IPI with UniProtKB:Q62936 PMID:11274188; IPI with UniProtKB:Q63622 PMID:11274188; 43 more
- AGR2: enables, IPI with DAG1 PMID:12592373; IPI with POM121 PMID:16189514; IPI with MUC2 PMID:19359471; IPI with HSPA5 PMID:23220234; 93 more
- MYOF: enables, IPI with AHNAK PMID:17185750; IPI with AHNAK2 PMID:17185750; IPI with RIPOR2 PMID:24687993
- PLEKHG6: enables, IPI with UniProtKB:B2RX88 PMID:19129481; IPI with CEP55 PMID:25416956; IPI with CEP55 PMID:31515488; IPI with CEP55 PMID:32296183
- EDNRB: enables, IPI with EDN1 PMID:23597562; IPI with RAMP1 (occurs in plasma membrane) PMID:39083597; IPI with RAMP2 (occurs in plasma membrane) PMID:39083597; IPI with RAMP3 (occurs in plasma membrane) PMID:39083597
- DICER1: enables, IPI with UniProtKB:Q8CJG0 PMID:12526743; IPI with AGO1 PMID:12526743; IPI with PIWIL1 PMID:14749716; IPI with AGO2 PMID:14749716; 51 more
- ZNF703: enables, IPI with DCAF7 PMID:21328542; IPI with PHB2 PMID:21328542; IPI with HOXA1 PMID:28514442; IPI with HOXA1 PMID:33961781
- DCLK2 (doublecortin like kinase 2): enables, IPI with YWHAE PMID:32707033; IPI with KLHL15 PMID:33199366; IPI with YWHAE PMID:36931259
- RNF144A: enables, IPI with UBE2L3 PMID:19549727; IPI with CKAP4 PMID:28514442; IPI with SGTA PMID:32296183; IPI with YIF1A PMID:32296183; 9 more
- COPS3: enables, IPI with DDB1 PMID:10777491; IPI with IKBKG PMID:11418127; IPI with ARAF PMID:12620389; IPI with MLF1 PMID:15861129; 87 more
- RND3 (Rho family GTPase 3): enables, IPI with PLXNB1 PMID:14732713; IPI with YWHAB PMID:23622247; IPI with YWHAZ PMID:23622247; IPI with PLXNB2 PMID:29040270; 5 more
- BEX3: enables, IPI with TSC1 (occurs in cytoplasm) PMID:17355907; IPI with CCDC116 PMID:21516116; IPI with FSD2 PMID:25416956; IPI with UniProtKB:Q0D2H9 PMID:25416956; 30 more
- CDKN2D: enables, IPI with CDK4 PMID:16189514; IPI with C1orf94 PMID:21516116; IPI with IKZF3 PMID:21516116; IPI with CDK4 PMID:23602568; 77 more
- C22orf23: enables, IPI with CCNDBP1 PMID:25416956; IPI with VPS28 PMID:28514442; IPI with CCNDBP1 PMID:31515488; IPI with ESRRG PMID:32296183; 2 more
- ELOVL4: enables, IPI with CERS2 PMID:20937905; IPI with TSNARE1 PMID:32296183; IPI with TMEM218 PMID:32296183; IPI with UniProtKB:A5PKU2 PMID:32296183; 90 more
- TBC1D2B: enables, IPI with GABARAP PMID:20562859; IPI with GABARAPL2 PMID:20562859; IPI with MAP1LC3C PMID:20562859; IPI with MAP1LC3B PMID:20562859; 3 more
- SPTLC1: enables, IPI with SPTLC2 PMID:19416851; IPI with SPTSSB PMID:19416851; IPI with SPTSSA PMID:19416851; IPI with SPTLC3 PMID:19416851; 11 more
- MGRN1: enables, IPI with TSG101 PMID:17229889; IPI with TSG101 PMID:19549727; IPI with MC4R PMID:19737927; IPI with MC1R PMID:19737927; 2 more
- CEBPZ: enables, IPI with PRKRA PMID:21900206; IPI with PRKRA PMID:33961781
- ZBTB40: enables, IPI with ARMC5 PMID:28169274
- F11R: enables, IPI with CD9 (occurs in platelet) PMID:15344881; IPI with SGTA PMID:16189514; IPI with PARD3 PMID:17057644; IPI with SGTA PMID:21516116; 43 more
- GRIPAP1: enables, IPI with RAB4A PMID:21988832; IPI with DISC1 PMID:29961565; IPI with DISC1 PMID:31413325; IPI with USP2 PMID:32296183; 61 more
- MAPDA: enables, IPI with MESD PMID:32296183; IPI with PRPF40A PMID:32814053; IPI with ERN1 PMID:32814053; IPI with PRKCB PMID:32814053; 13 more
- IL17RA: enables, IPI with IL17RE PMID:21993848; IPI with IL17A PMID:23695682; IPI with TRAF3IP2 PMID:24120361; IPI with IL17A PMID:28514442; 8 more
- SLITRK4: enables, IPI with CNPY3 PMID:28514442; IPI with CNPY3 PMID:33961781; IPI with OLR1 PMID:35922511
- PRKCQ: enables, IPI with FYN PMID:10383400; IPI with GLRX3 PMID:10636891; IPI with BTK PMID:11788586; IPI with ECT2 PMID:15254234; 7 more
- CCDC121: enables, IPI with NUP62 PMID:21516116; IPI with NUP62 PMID:25416956; IPI with RINT1 PMID:25416956; IPI with USHBP1 PMID:25416956; 4 more
- SLC67A1: enables, IPI with HSD17B11 PMID:32296183; IPI with TLCD4 PMID:32296183; IPI with NKX3-1 PMID:32296183; IPI with TMX2 PMID:32296183
- ITGA3: enables, IPI with CD151 (occurs in basal part of cell; occurs in hemidesmosome; occurs in extracellular region) PMID:10811835; IPI with CD151 (occurs in basal part of cell; occurs in hemidesmosome; occurs in extracellular region) PMID:14557253; IPI with CD151 PMID:14676841; IPI with CALR PMID:1911778; 5 more
- HLX: enables, IPI with CYSRT1 PMID:32296183; IPI with FOXH1 PMID:32296183; IPI with ATXN1L PMID:32296183; IPI with PRR20D PMID:32296183; 4 more
- KRT5: enables, IPI with ALOX12 (occurs in perinuclear region of cytoplasm) PMID:10727209; IPI with KRT14 PMID:10852826; IPI with PKP1 PMID:10852826; IPI with KRT14, EPPK1 PMID:15671067; 24 more
- FCF1: enables, IPI with SPDYC PMID:32296183; IPI with BCCIP PMID:32296183
- ASCL1: enables, IPI with TCF4 PMID:10903890; IPI with TCF3 PMID:10903890; IPI with UBQLN2 PMID:32296183; IPI with UBQLN1 PMID:32296183; 5 more
- IRF2: enables, IPI with ATG7 PMID:21903422; IPI with PPP3CB PMID:21903422; IPI with FOXK1 PMID:21903422; IPI with FOXK2 PMID:21903422; 9 more
- EGLN2: enables, IPI with HIF1A PMID:11598268; IPI with HIF1A PMID:16511565; IPI with HIF1A PMID:17353276; IPI with WTIP PMID:22286099; 2 more
- NCBP3: enables, IPI with NCBP1 PMID:22365833; IPI with SNIP1 PMID:22365833; IPI with KPNA3 PMID:26382858; IPI with KPNA4 PMID:26382858; 12 more
- PRR4: enables, IPI with LAT PMID:32296183; IPI with GET3 PMID:32296183; IPI with SGTB PMID:32296183; IPI with MIEF1 PMID:32296183; 2 more
- SNF8 (SNF8 subunit of ESCRT-II): enables, IPI with VPS36 PMID:14505570; IPI with TSG101 PMID:14505570; IPI with VPS25 PMID:14505570; IPI with VPS36 PMID:14519844; 48 more
- DYNC2I2: enables, IPI with COIL PMID:25416956; IPI with TRIM54 PMID:25416956; IPI with DYNC2I1 PMID:27173435; IPI with DYNLL2 PMID:30649997; 5 more
- CCNQ: enables, IPI with SALL1 PMID:18297069; IPI with CDK10 PMID:24218572
- ATP8A1: enables, IPI with CDC50A (occurs in Golgi apparatus; occurs in plasma membrane) PMID:20947505; IPI with CDC50A (occurs in Golgi apparatus; occurs in plasma membrane) PMID:20961850; IPI with CDC50A PMID:21914794; IPI with CDC50A (occurs in Golgi apparatus; occurs in plasma membrane) PMID:21914794; 1 more
- PTPN18: enables, IPI with ERBB2 PMID:25081058; IPI with BTRC PMID:25081058; IPI with PSTPIP1 PMID:35152348; IPI with GRID2IP PMID:36115835; 20 more
- AGTR2: enables, IPI with AGT PMID:10406457; IPI with TIMP3 PMID:18344519; IPI with AGT PMID:23597562; IPI with RAMP2 (occurs in plasma membrane) PMID:39083597; 1 more
- TRMT6: enables, IPI with TRMT61A PMID:16043508; IPI with TRMT61A PMID:28514442; IPI with YWHAG PMID:32814053; IPI with PPIA PMID:32814053; 4 more
- TAF2: enables, IPI with PUF60 PMID:32296183; IPI with TAF4 PMID:9418870
- DNAJC21: enables, IPI with HTT PMID:17500595; IPI with MTERF1 PMID:20195357
- IRAK4: enables, IPI with PELI1 PMID:12496252; IPI with MYD88 PMID:12860405; IPI with PELI2 PMID:12860405; IPI with PELI1 PMID:19264966; 18 more
- OSTF1: enables, IPI with HTT PMID:17500595; IPI with HTT PMID:23275563; IPI with SDCBP PMID:25416956; IPI with EFS PMID:25416956; 5 more
- SLC35G5: enables, IPI with BCL2L13 PMID:32296183
- ATG10: enables, IPI with ATG5 PMID:32296183; IPI with HIP1 PMID:32814053; IPI with PRKN PMID:32814053; IPI with KIF1B PMID:32814053; 9 more
- C1orf21 (chromosome 1 open reading frame 21): enables, IPI with DRAM1 PMID:25416956; IPI with PPP2R5A PMID:32296183; IPI with PPP2R5A PMID:33961781
- NDUFAF4: enables, IPI with NDUFAF3 PMID:19463981; IPI with NDUFAF3 PMID:19688755; IPI with NDUFAF3 PMID:24344204; IPI with NDUFAF3 PMID:25416956; 8 more
- MAGEE1: enables, IPI with USP7 PMID:16713569; IPI with TRIM28 PMID:20864041; IPI with EID2B PMID:28514442; IPI with MCC PMID:32296183; 4 more
- HIP1R: enables, IPI with HIP1 PMID:11889126; IPI with UniProtKB:P04975 PMID:11889126; IPI with CLTB PMID:11889126; IPI with BCL2L10 PMID:19255499; 3 more
- CCT6A: enables, IPI with PACRG PMID:14532270; IPI with HTT PMID:17500595; IPI with CCT8 (occurs in nucleus) PMID:30021884; IPI with TRIM31 PMID:32296183; 12 more
- KRT27: enables, IPI with SSC5D PMID:32296183; IPI with UniProtKB:A2BDD9 PMID:32296183; IPI with VPS37C PMID:32296183; IPI with ODAD3 PMID:32296183; 142 more
- NHEJ1: enables, IPI with LIG4 PMID:16439205; IPI with XRCC4 PMID:16439205; IPI with XRCC4 PMID:18064046; IPI with XRCC4 PMID:18158905; 9 more
- TRAF1: enables, IPI with SPOP PMID:11279055; IPI with BIRC2 PMID:11907583; IPI with TRAF2 PMID:14743216; IPI with BIRC2 PMID:20447407; 284 more
- UBXN2B: enables, IPI with CRX PMID:25416956; IPI with MEOX1 PMID:25416956; IPI with VCP PMID:25416956; IPI with INCA1 PMID:25416956; 18 more
- PPM1J: enables, IPI with PLEKHN1 PMID:32296183; IPI with LGALS14 PMID:32296183; IPI with SMARCD1 PMID:32296183; IPI with SPG21 PMID:32296183
- MSS51: enables, IPI with PRR35 PMID:32296183; IPI with LMO1 PMID:32296183; IPI with CEACAM6 PMID:32296183; IPI with GEM PMID:32296183; 17 more
- MLLT10: enables, IPI with DOT1L PMID:12628190; IPI with DOT1L PMID:15851025; IPI with FSTL3 PMID:17868029; IPI with MLLT10 PMID:17868029; 9 more
- DDB2: enables, IPI with DDB1 PMID:12732143; IPI with CUL4A PMID:16473935; IPI with DDB1 PMID:16473935; IPI with CUL4A, CUL4B, DDB1 PMID:16949367; 22 more
- TFR2: enables, IPI with TF PMID:18353247; IPI with HFE PMID:22728873; IPI with CD81 PMID:25635054; IPI with TF PMID:29388418; 2 more
- PPP1R13L: enables, IPI with TP53 (occurs in nucleus) PMID:17906639; IPI with TP53 (occurs in nucleus) PMID:18275817; IPI with UniProtKB:Q9WMX2-PRO_0000037551 PMID:18985028; IPI with TP53 (occurs in nucleus) PMID:21513714; 37 more
- ANGPTL7: enables, IPI with ACTN2 PMID:25910212
- PINX1 (PIN2 (TERF1) interacting telomerase inhibitor 1): enables, IPI with TERT (part of negative regulation of telomere maintenance via telomerase) PMID:11701125; IPI with TERF1 PMID:11701125; IPI with MCRS1 PMID:15044100; IPI with TERT PMID:15381700; 24 more
- TTN: enables, IPI with ACTN1 PMID:11101506; IPI with ACTN2 PMID:11101506; IPI with UniProtKB:Q5VST9 PMID:11448995; IPI with UniProtKB:Q5VST9 PMID:11717165; 32 more
- MYADML2: enables, IPI with CD79A PMID:32296183; IPI with COMT PMID:32296183; IPI with EVI2B PMID:32296183; IPI with PDZK1IP1 PMID:32296183; 7 more
- ARF6: enables, IPI with RAB11FIP3 PMID:16148947; IPI with RAB11FIP4 PMID:16148947; IPI with ATP6V1C1 PMID:16415858; IPI with RAB11FIP3 PMID:17030804; 16 more
- ZNF695 (zinc finger protein 695): enables, IPI with MEOX2 PMID:25416956; IPI with PDLIM2 PMID:32296183
- CFAP91: enables, IPI with AKAP1 PMID:12223483; IPI with MYCBP (occurs in cytoplasm) PMID:12223483; IPI with DPY30 PMID:32296183
- PACSIN3: enables, IPI with ADAM9 PMID:10531379; IPI with ADAM15 PMID:10531379; IPI with SOS1 PMID:14679214; IPI with SOS2 PMID:14679214; 18 more
- SPEN: enables, IPI with UniProtKB:Q04360 PMID:16129689; IPI with NCOR2 PMID:16129689; IPI with RBBP8 PMID:16287852; IPI with NCK1 PMID:17474147; 6 more
- FMC1: enables, IPI with ATPAF2 PMID:28719601
- MRPL10: enables, IPI with TCF4 PMID:25416956; IPI with REL PMID:25416956; IPI with KLHL12 PMID:25416956; IPI with FAM9B PMID:25416956; 2 more
- IGF2BP1: enables, IPI with IGF2BP3 PMID:17289661; IPI with HNRNPC PMID:17289661; IPI with PABPC1 PMID:17289661; IPI with HNRNPA2B1 PMID:17289661; 18 more
- ATP1A1 (ATPase Na+/K+ transporting subunit alpha 1): enables, IPI with ATP1B2 PMID:11027149; IPI with LCK PMID:15671290; IPI with TPT1 PMID:16730713; IPI with NDRG1 PMID:17220478; 11 more
- CEBPD: enables, IPI with CEBPB PMID:20102225; IPI with ATF4 PMID:20102225; IPI with DDIT3 PMID:20102225; IPI with CEBPA PMID:20102225; 4 more
- SULT1C3: enables, IPI with SULT2B1 PMID:32296183
- ANGPTL4: enables, IPI with ITGB1 PMID:21397862; IPI with ITGB5 PMID:21397862
- PROSER3: enables, IPI with CCDC57 PMID:32296183; IPI with IQCC PMID:32296183; IPI with CCDC146 PMID:32296183; IPI with CCHCR1 PMID:32296183; 4 more
- DCAF11: enables, IPI with CUL4A, CUL4B, DDB1 PMID:16949367; IPI with DDB1 PMID:19109893; IPI with UniProtKB:P12504 PMID:22190034; IPI with UniProtKB:Q8XB62 PMID:27018634; 8 more
- ELOVL7: enables, IPI with HSD17B12 PMID:20937905; IPI with DTNBP1 PMID:25416956; IPI with LRCH4 PMID:32296183; IPI with UniProtKB:O75920 PMID:32296183; 9 more
- KCNJ15: enables, IPI with KCNJ5 PMID:32296183; IPI with KCNJ2 PMID:32296183; IPI with UniProtKB:Q63ZW7 PMID:9647694
- ZFP64 (ZFP64 zinc finger protein): enables, IPI with UniProtKB:Q01705 PMID:18430783; IPI with AEN PMID:21516116; IPI with LMO2 PMID:25416956; IPI with MFAP1 PMID:25416956; 19 more
- EIF2B1: enables, IPI with RD3 PMID:25416956; IPI with NTAQ1 PMID:25416956; IPI with GORASP2 PMID:25416956; IPI with GORASP2 PMID:29892012; 14 more
- TBC1D7: enables, IPI with TSC1 PMID:17658474; IPI with GABARAPL1 PMID:22354992; IPI with SSNA1 PMID:25416956; IPI with LDOC1 PMID:25416956; 33 more
- CEACAM4: enables, IPI with FLT4 PMID:32822567
- PIGR: enables, IPI with APLP2 PMID:35922511
- LEMD2: enables, IPI with CHMP7 (happens during anaphase) PMID:28242692; IPI with SGSM3 PMID:28514442; IPI with SGSM3 PMID:33961781
- TCTN3: enables, IPI with BAG6 PMID:32814053
- TONSL: enables, IPI with MMS22L PMID:21055983; IPI with MMS22L PMID:21055984; IPI with MMS22L PMID:21055985; IPI with MMS22L PMID:21113133; 1 more
- TNFRSF13B: enables, IPI with TNFSF13B (occurs in membrane; occurs in cytosol; occurs in plasma membrane) PMID:10801128; IPI with TNFSF13B (occurs in membrane; occurs in cytosol; occurs in plasma membrane) PMID:10880535; IPI with TNFSF13 PMID:10956646; IPI with TNFSF13B (occurs in membrane; occurs in cytosol; occurs in plasma membrane) PMID:10956646; 6 more
- C9orf152: enables, IPI with MLH1 PMID:32296183; IPI with UniProtKB:Q49AR9 PMID:32296183
- FKBP5: enables, IPI with STK11 PMID:14676191; IPI with CHUK PMID:14743216; IPI with USP49 PMID:19615732; IPI with HSP90AA1 PMID:19875381; 53 more
- KCNC4: enables, IPI with BACE1 PMID:29507146
- RBM14: enables, IPI with SS18 PMID:15919756; IPI with STIL PMID:25385835; IPI with HNRNPK PMID:26871637; IPI with CRLF3 PMID:26871637; 16 more
- OXA1L: enables, IPI with MRPL28 PMID:20601428; IPI with MRPL49 PMID:20601428; IPI with MRPL51 PMID:20601428; IPI with MRPL48 PMID:20601428; 2 more
- VARS2: enables, IPI with NCK2 PMID:25416956; IPI with SORBS3 PMID:25416956; IPI with MAL2 PMID:25416956; IPI with CMTM5 PMID:25416956; 6 more
- USP28: enables, IPI with TP53BP1 PMID:16901786; IPI with FBXW7 PMID:17558397; IPI with MYC PMID:17873522; IPI with PRKD1 PMID:24623306; 1 more
- CYP2A6: enables, IPI with RABAC1 PMID:28514442; IPI with RABAC1 PMID:33961781
- CACNA1I: enables, IPI with CATSPER1 PMID:16740636; IPI with CATSPER2 PMID:16740636
- NAA50 (N-alpha-acetyltransferase 50, NatE catalytic subunit): enables, IPI with NAA10 PMID:16507339; IPI with NAA15 PMID:16507339; IPI with NAA10 PMID:19480662; IPI with BHLHE40 PMID:25416956; 12 more
- PLIN3: enables, IPI with RHOBTB3 PMID:19490898; IPI with UniProtKB:Q9WMX2-PRO_0000037551 (occurs in lipid droplet) PMID:23593007; IPI with CMTM5 PMID:25416956; IPI with SYNGR1 PMID:32296183; 26 more
- POU1F1 (POU class 1 homeobox 1): enables, IPI with ARSA PMID:32296183; IPI with MSX2 PMID:32296183; IPI with KRTAP10-8 PMID:32296183; IPI with ARID5A PMID:32296183; 7 more
- NOC2L: enables, IPI with TP53 PMID:16322561; IPI with TP53 PMID:20123734; IPI with TP63 PMID:20123734; IPI with TP53 PMID:20959462; 2 more
- RNF182: enables, IPI with ATP6V0C PMID:18298843; IPI with UBE2N PMID:19690564; IPI with UBE2N PMID:25260751; IPI with UBE2D1 PMID:32296183; 2 more
